SLC-mediated transmembrane transport
Homo sapiens, Harmonizome dataset Reactome Pathways 2024

Link: https://reactome.org/PathwayBrowser/#/R-HSA-425407
Set type: pathway
Association: protein-pathway associations from curated pathways
Measurement: association by literature curation

Genes (248):
AHCYL2, APOD, ARL2, ARL2BP, AVP, BSG, CALM1, CP, CTNS, DDI2, EMB, FGF21, HEPH, LCN1, LCN12, LCN15, LCN9, PDZD11, RHAG, RHBG, RHCG, RUNX1, SLC10A6, SLC11A1, SLC11A2,
SLC12A1, SLC12A2, SLC12A3, SLC12A4, SLC12A5, SLC12A6, SLC12A7, SLC13A1, SLC13A2, SLC13A3, SLC13A4, SLC13A5, SLC14A1, SLC14A2, SLC15A1, SLC15A3, SLC15A4, SLC16A1, SLC16A10, SLC16A2, SLC16A3, SLC16A7, SLC16A8, SLC17A1, SLC17A5,
SLC17A6, SLC17A7, SLC17A8, SLC18A1, SLC18A2, SLC1A1, SLC1A2, SLC1A3, SLC1A4, SLC1A5, SLC1A6, SLC1A7, SLC20A1, SLC20A2, SLC22A1, SLC22A11, SLC22A12, SLC22A15, SLC22A16, SLC22A2, SLC22A3, SLC22A4, SLC22A5, SLC22A6, SLC22A7,
SLC22A8, SLC24A1, SLC24A2, SLC24A3, SLC24A4, SLC24A5, SLC25A1, SLC25A10, SLC25A11, SLC25A18, SLC25A22, SLC25A26, SLC25A29, SLC25A4, SLC25A5, SLC25A6, SLC26A1, SLC26A11, SLC26A2, SLC26A3, SLC26A4, SLC26A6, SLC26A7, SLC26A9, SLC27A1,
SLC27A4, SLC27A6, SLC28A1, SLC28A2, SLC28A3, SLC29A1, SLC29A2, SLC29A3, SLC29A4, SLC2A1, SLC2A10, SLC2A11, SLC2A12, SLC2A13, SLC2A14, SLC2A2, SLC2A3, SLC2A4, SLC2A6, SLC2A7, SLC2A8, SLC2A9, SLC30A1, SLC30A10, SLC30A2,
SLC30A3, SLC30A5, SLC30A8, SLC31A1, SLC32A1, SLC33A1, SLC34A1, SLC34A2, SLC34A3, SLC35A1, SLC35A2, SLC35A3, SLC35B2, SLC35B3, SLC35B4, SLC35C1, SLC35D1, SLC35D2, SLC36A1, SLC36A2, SLC36A4, SLC38A1, SLC38A2, SLC38A3, SLC38A4,
SLC38A5, SLC39A1, SLC39A10, SLC39A14, SLC39A2, SLC39A3, SLC39A4, SLC39A5, SLC39A6, SLC39A7, SLC39A8, SLC3A1, SLC3A2, SLC40A1, SLC41A1, SLC41A2, SLC43A1, SLC43A2, SLC44A1, SLC44A2, SLC44A3, SLC44A4, SLC44A5, SLC45A3, SLC47A1,
SLC47A2, SLC4A1, SLC4A10, SLC4A2, SLC4A3, SLC4A4, SLC4A5, SLC4A7, SLC4A8, SLC4A9, SLC50A1, SLC5A1, SLC5A10, SLC5A11, SLC5A12, SLC5A2, SLC5A3, SLC5A4, SLC5A5, SLC5A6, SLC5A7, SLC5A8, SLC5A9, SLC60A2, SLC67A1,
SLC6A1, SLC6A11, SLC6A12, SLC6A13, SLC6A14, SLC6A15, SLC6A18, SLC6A19, SLC6A2, SLC6A20, SLC6A3, SLC6A5, SLC6A6, SLC6A7, SLC6A9, SLC7A1, SLC7A10, SLC7A11, SLC7A2, SLC7A3, SLC7A5, SLC7A6, SLC7A7, SLC7A8, SLC7A9,
SLC8A1, SLC8A2, SLC8A3, SLC8B1, SLC9A1, SLC9A2, SLC9A3, SLC9A4, SLC9A5, SLC9A6, SLC9A7, SLC9A8, SLC9A9, SLCO1A2, SLCO1B1, SLCO1B3, SLCO1C1, SLCO2A1, SLCO2B1, SLCO3A1, SLCO4A1, SLCO4C1, SRI
